# PMC6208860-12035 2018 1036 MOESM1 ESM.docx-1-UP-regulated AD-genes 1

Organism: Homo sapiens
Source: Enrichr library Rummagene signatures
Set type: gene sets mined from supplementary tables of open-access papers
Resource: https://rummagene.com/

Labelled up (87):
DHCR7 DNHD1 CERT1 DLC1 CSK CCRL2 CGNL1 COL18A1 CCDC102A CDH23 CD59 DCLRE1C CHD1 CRABP1 CYB561A3 DDX39A CTDSP1 CCDC9 CLDN5 CHDH CNNM3 CCR1 CTRL CCL2 CNOT2
CTBP2 CEBPB CNOT6 CMTM3 CYP1B1 DDAH2 CLEC18C CEP135 DDIT4L CDC42EP4 CSRNP1 CLEC18A CEP350 CYFIP1 CCDC149 CXCL2 DAAM1 CRB1 CYP39A1 CCDC88B CDK13 CCDC117 DDX23 CDKN1A CD93
DCN CIC COL6A2 DLG5 CXCR4 CLEC18B CTSD CHST12 CXCL1 DAPP1 CFLAR CCNT1 COLGALT1 DEK CPM DCAF12 CLCN7 COL8A1 CYBA CCDC120 CWF19L2 CLN3 CD151 CLIC1 CRB2
CFD CD34 CXCL3 DDR2 DBI CDC25B CPSF1 DNAJC1 CNST CDK2AP2 DNM2 CYP2R1

Study: PMC6208860
